Gene set: Echovirus E24 VP4
Species: Homo sapiens
Database: Enrichr library Virus-Host PPI P-HIPSTer 2020
Set type: human proteins that interact, or are predicted to interact, with a virus or viral protein
Resource: http://phipster.org/

Genes (19):
HLA-DMA, EGFR, STAT3, ACTB, PFAS, ATM, VCAM1, UBD, B2M, SQSTM1, CMAS, SRC, GRB2, ACTA1, NMT1, UBC, CUL3, STAT1, SUMO1
